GO term: trehalose transmembrane transporter activity
Species: Escherichia coli K-12
Database: Gene Ontology annotations
Description: Enables the transfer of trehalose from one side of a membrane to the other. Trehalose is the disaccharide alpha-D-glucopyranosyl-alpha-D-glucopyranoside that acts of a reserve carbohydrate in certain fungi, algae and lichens.
Identifier: GO:0015574
Synonyms: trehalose permease activity
Parent terms: is a disaccharide transmembrane transporter activity
Aspect: molecular function
Evidence codes: IBA biological aspect of ancestor; IEA electronic annotation

Genes annotated directly (2):
- ycjN (putative ABC transporter periplasmic binding protein YcjN): enables, IBA
- treB (trehalose-specific PTS enzyme IIBC component): enables, IEA
